Organism: Homo sapiens
Source: Harmonizome dataset GeneSigDB Published Gene Signatures
Set type: PubMedID
Association: gene-PubMedID associations by PubMedID of publication reporting gene signature
Measurement: association by data aggregation

Genes (32):
- LACTB2 (lactamase beta 2)
- SMS (spermine synthase)
- MT1F (metallothionein 1F)
- MRPL39 (mitochondrial ribosomal protein L39)
- TTC12 (tetratricopeptide repeat domain 12)
- NPR3 (natriuretic peptide receptor 3)
- ABAT (4-aminobutyrate aminotransferase)
- PTGER4 (prostaglandin E receptor 4)
- MAN2B2 (mannosidase alpha class 2B member 2)
- ACADL (acyl-CoA dehydrogenase long chain)
- AP2S1 (adaptor related protein complex 2 subunit sigma 1)
- SLC38A4 (solute carrier family 38 member 4)
- TBC1D4 (TBC1 domain family member 4)
- FECH (ferrochelatase)
- MT1M (metallothionein 1M)
- ZNF652 (zinc finger protein 652)
- MT1G (metallothionein 1G)
- TNFAIP8 (TNF alpha induced protein 8)
- MT1X (metallothionein 1X)
- MT1H (metallothionein 1H)
- CXADR (CXADR cell adhesion molecule)
- MT2A (metallothionein 2A)
- MAF (MAF bZIP transcription factor)
- PTPRM (protein tyrosine phosphatase receptor type M)
- MGST3 (microsomal glutathione S-transferase 3)
- INPP4B (inositol polyphosphate-4-phosphatase type II B)
- TENM1 (teneurin transmembrane protein 1)
- GPR37 (G protein-coupled receptor 37)
- MAGEH1 (MAGE family member H1)
- RAB27A (RAB27A, member RAS oncogene family)
- EIF5B (eukaryotic translation initiation factor 5B)
- PLGRKT (plasminogen receptor with a C-terminal lysine)

Gene list: 18459106-Table3
Study: PMID:18459106
Link: http://genesigdb.org/genesigdb/signaturedetail.jsp?signatureId=18459106-Table3
